Organism: Homo sapiens
Source: Enrichr library Virus-Host PPI P-HIPSTer 2020
Set type: human proteins that interact, or are predicted to interact, with a virus or viral protein
Resource: http://phipster.org/

Genes (18):
- APP (amyloid beta precursor protein)
- BRCA1 (BRCA1 DNA repair associated)
- CSNK2A1 (casein kinase 2 alpha 1)
- EP300 (EP300 lysine acetyltransferase)
- FLNA (filamin A)
- FN1 (fibronectin 1)
- GRB2 (growth factor receptor bound protein 2)
- HSPA5 (heat shock protein family A (Hsp70) member 5)
- ITGA4 (integrin subunit alpha 4)
- NPM1 (nucleophosmin 1)
- SFN (stratifin)
- STAT1 (signal transducer and activator of transcription 1)
- YWHAB (tyrosine 3-monooxygenase/tryptophan 5-monooxygenase activation protein beta)
- YWHAE (tyrosine 3-monooxygenase/tryptophan 5-monooxygenase activation protein epsilon)
- YWHAG (tyrosine 3-monooxygenase/tryptophan 5-monooxygenase activation protein gamma)
- YWHAH (tyrosine 3-monooxygenase/tryptophan 5-monooxygenase activation protein eta)
- YWHAQ (tyrosine 3-monooxygenase/tryptophan 5-monooxygenase activation protein theta)
- YWHAZ (tyrosine 3-monooxygenase/tryptophan 5-monooxygenase activation protein zeta)

Set: Norovirus GIV VP1
